Organism: Xenopus laevis
Source: Gene Ontology annotations
Aspect: biological process
Evidence codes: IEA electronic annotation; ISS sequence or structural similarity

Genes annotated directly (1):
- cftr.L (cystic fibrosis transmembrane conductance regulator L homeolog): acts upstream of or within, ISS

Genes annotated directly: acts upstream of or within, IEA (4):
slc12a1.L slc12a2.L slc12a2.S slc12a3l.S

GO term: chloride transmembrane transport
The process in which chloride is transported across a membrane.
Identifier: GO:1902476
Parent terms: is a chloride transport; is a monoatomic anion transmembrane transport
